Organism: Homo sapiens
Source: Rat Genome Database disease ontology annotations
Evidence codes: IAGP association of genotype and phenotype

Genes annotated directly (1):
- LIPT2 (lipoyl(octanoyl) transferase 2): IAGP from OMIM; IAGP from ClinVar PMID:25741868

Disease: neonatal severe encephalopathy with lactic acidosis and brain abnormalities
A mitochondrial metabolism disease characterized by onset at birth of progressive encephalopathy with little or no psychomotor development and brain abnormalities, including cerebral atrophy, cysts, and white matter abnormalities, associated with increased serum lactate that has material basis in compound heterozygous mutation in the LIPT2 gene on chromosome 11q13.
Identifier: DOID:0070752
Synonyms: lipoyl transferase 2 deficiency; lipoyltransferase 2 deficiency; LIPT2D; LIPT2-related condition; NELABA
Parent terms: is a autosomal recessive disease; is a mitochondrial metabolism disease; is a brain disease
